Disease: Hamartoma of tongue
Species: Homo sapiens
Database: DisGeNET, all sources
UMLS: C0431565
Class: Finding

Score 0.1 to 0.3 (18):
EDN1, CELSR2, GNAI3, NEK1, PDE6D, PLCB4, OFD1, KIAA0753, C2CD3, TCTN3, INTU, WDPCP, TMEM216, CPLANE1, TMEM231, TMEM107, FAM149B1, KIF7
